Gene set: sertraline CTD 00007358
Species: Homo sapiens
Database: Enrichr library DSigDB
Set type: genes related to a drug: targets, kinase assay hits, perturbation signatures and literature links
Resource: http://tanlab.ucdenver.edu/DSigDB/DSigDBv1.0/

Genes (109):
ABCB1, APAF1, ASAH1, ASNS, ATF2, ATF4, ATXN2, BCL2, CASP3, CASP4, CASP7, CASP9, CD14, CDK1, CFL1, CRYAA, CUL1, CYP2B6, CYP2C19, CYP2C9, CYP2D6, CYP3A4, DDIT3, DEPP1, DNAJC5,
DRD1, DUSP1, DUSP10, DUSP14, DUSP16, DUSP8, EGFR, EIF2AK3, EIF2S1, ERN1, FABP1, FNDC4, FOS, GADD45A, GADD45B, GDPD3, HERPUD1, HPN, HSPA1A, HSPA1B, HSPA6, HSPA8, IDH1, INHBE, JUN,
JUND, LSS, MAOA, MAOB, MAP3K13, MAP3K8, MAP4K4, MAPK1, MAPK3, MAPK8IP3, MCHR1, MCL1, MDM2, MDM4, MYC, NFE2L2, NFKB1, NFKB2, NPBWR1, NR0B2, NUPR1, PECAM1, PF4, PHYH, PPBP,
PPP1R15A, PTGS2, RBX1, RELB, RPS6KA3, SEC61G, SELE, SELENOS, SELP, SERPINA3, SKP1, SLC2A3, SLC5A7, SLC6A4, SSR2, STAT3, STK33, STMN1, SYVN1, TAAR1, TAGLN, TAOK2, TNF, TP53, TXNDC5,
UBE2D4, UBE2G1, UBE2N, UBE4B, UBQLN1, UGT2B7, VCAM1, WIPI1, XBP1
